Set: Abnormal Hormone Level MP:0003953
Species: Mus musculus
Database: Enrichr library MGI Mammalian Phenotype Level 4 2024
Set type: genes associated with a phenotype
Resource: http://www.informatics.jax.org/

Genes (31):
- Adipoq (adiponectin, C1Q and collagen domain containing)
- Adipor2 (adiponectin receptor 2)
- Arrdc3 (arrestin domain containing 3)
- Avp (arginine vasopressin)
- Cmtm3 (CKLF-like MARVEL transmembrane domain containing 3)
- Col1a1 (collagen, type I, alpha 1)
- Cpe (carboxypeptidase E)
- Crhr1 (corticotropin releasing hormone receptor 1)
- Crhr2 (corticotropin releasing hormone receptor 2)
- Gnao1 (guanine nucleotide binding protein, alpha O)
- Gnrh1 (gonadotropin releasing hormone 1)
- Grem2 (gremlin 2, DAN family BMP antagonist)
- Hrh3 (histamine receptor H3)
- Hsd17b3 (hydroxysteroid (17-beta) dehydrogenase 3)
- Lep (leptin)
- Lepr (leptin receptor)
- Ltb4r1 (leukotriene B4 receptor 1)
- Mchr1 (melanin-concentrating hormone receptor 1)
- Mstn (myostatin)
- Ncoa3 (nuclear receptor coactivator 3)
- Ncor2 (nuclear receptor co-repressor 2)
- Nos2 (nitric oxide synthase 2, inducible)
- Pax6 (paired box 6)
- Pcsk1 (proprotein convertase subtilisin/kexin type 1)
- Prkaa1 (protein kinase, AMP-activated, alpha 1 catalytic subunit)
- Ptger1 (prostaglandin E receptor 1 (subtype EP1))
- Rora (RAR-related orphan receptor alpha)
- Cd36 (CD36 molecule)
- Sertad2 (SERTA domain containing 2)
- Thra (thyroid hormone receptor alpha)
- THUMPD3-AS1
